Widely patent coronal suture
Homo sapiens, Human Phenotype Ontology gene annotations

The presence of a coronal suture (the cranial suture that separates the frontal and parietal bones) that is not ossified but rather wide open at an age when it is normally closed.

Identifier: HP:0005442
Parent terms: is a Abnormality of cranial sutures

Genes with this phenotype in their diseases (1):
- COL11A1 (collagen type XI alpha 1 chain): fibrochondrogenesis 1 (OMIM:228520)
